# decreased RNA polymerase II CTD Ser5-P binding

Organism: Schizosaccharomyces pombe
Source: PomBase single-locus phenotype annotations

A molecular function phenotype in which binding by a gene product to the RNA polymerase II CTD domain phosphorylated serine 5 is decreased. The affected gene product may be encoded by the mutated gene, or by a different gene.

Genes whose perturbation gives this phenotype (1):
- ceg1 (mRNA guanylyltransferase Ceg1): pce1-H201N (amino_acid_mutation, Overexpression, Other) PMID:24939935; pce1-G164T-H201N (amino_acid_mutation, Overexpression, Other) PMID:24939935; pce1-H201N-R364A-Y368F (amino_acid_mutation, Overexpression, Other) PMID:24939935; 3 more

Identifier: FYPO:0008181
Parent terms: is a decreased RNA polymerase II CTD binding
